Transcription factor: ZNF781 (zinc finger protein 781 (pseudogene))
Species: Homo sapiens
Database: ChEA3 tissue library, hematopoietic
Content: genes co-expressed with the factor in samples of this tissue

Co-expressed genes (300):
RP11-71C5.2, XXBAC-BPG170G13.31, AKR1C8, CTD-2022H16.1, XXYAC-YRM2136_A.2, SVOPL, CEMP1, ABC7-42391500H16.4, FNDC8, ZNF254, RP11-33E24.3, RP5-1119A7.11, CASD1, HMGN2P24, ZNF680, GFM2, C12orf56, CAB39P1, RPS20P33, DENND10, CLGN, GUSBP3, C19orf44, RP11-163E9.2, RP11-589F5.4,
DHX58, CCDC102B, SFXN5, CHRNA7, RP11-382A20.3, RPL22P19, UGT1A7, HDAC8, RP11-561O4.1, MTPAP, AC009948.7, PHF14, EFL1, PIGR, RP11-416A17.1, BP-21201H5.1, ERN2, TCF23, CIAO1, TM4SF1, AGL, GMCL1, CES4A, NFATC1, GPR150,
PLA2G4D, BUD13P1, RP11-729L2.2, LRRC37B, IRAG1, RP11-598O12.1, RP11-934B9.3, RP11-77P16.3, MRPL35, APBA2, GDPD1, POU5F1P5, GSKIP, SLC10A4, RP11-58E21.1, MOGAT3, ALDH7A1, YWHAQP5, MTCYBP21, RPL21P32, KLC3, MIDEAS, RP11-119D9.4, MCUR1, DRAXIN,
IL17RB, CFTR, KIF9, KCNJ5, EIF4EP3, EXD3, AC005229.5, SLC7A9, GLB1L3, ZRSR2P1, TTYH1, PRELID3A, STK33P1, AIPL1, CA13, CLIC6, GUSBP2, CLK2P1, UPF3AP1, RPS15AP10, NPHP3, HTR1D, RP13-685P2.8, SH2D3A, SDR42E1,
AL353898.1, GSG1, DAND5, ZDHHC8BP, CCDC180, OR8D1, TENT2, PHLDB2, INTS4P2, ZNF843, ANP32AP1, ABHD13, FBXW10, WDR93, HOOK1, HTR1B, HAMP, SEC14L5, GRIA1, DENND2C, RO60, SCN1A, NUP35, Z97634.3, MAS1,
CASP2, SLC47A1, HES2, ASB18, GALNT16, NPFFR1, ATP8A2P2, NDE1P2, SLC28A2, HAP1, SULT2A1, PRELP, P2RX5-TAX1BP3, TAS2R4, SLC1A6, NOS2P3, ZNF382, TMEM33, CTF1, UBE2B, RP11-244J10.1, RP11-395I6.1, METAP1D, UBOX5, LLNLR-285B5.1,
CYP1A2, PCK1, MTND4P30, ZFP14, BPHL, TIPE1, GPHRA, ADH5P3, ADAMTSL5, RP11-395L14.17, RP11-68D16.1, THADA, SSTR2, PMCHL1, HSPE1P10, COMMD10, MACROD2, RP11-286N22.8, ZNF221, GTF2IRD1, AC016712.1, ZNF425, RP1-76C18.1, FBXL8, OPRK1,
KLF2P4, EMCN, KSR2, ADAMTS7P4, RPGRIP1L, TP53BP1, AL354828.1, SLC25A27, AP4B1, SALL4, TACC2, CACNA1G, SLC29A4, RP11-364L4.1, SCIN, CATSPER2, SLC30A2, AC005176.2, CLBA1, FAR2P1, AKR1B15, TMF1, HERC2P5, PRORSD1P, PLPP2,
LHFPL5, ZNF440, PAK4, MYH7B, RPL3P6, OR6R2P, TTC16, POPDC1, DNAL1, AC073065.3, HMCN2, ST6GAL2, CHP2, SLC7A13, AL049794.1, RNF207, HERC2P8, CCN5, IGSF1, ZFP42, CHST6, GREB1, TRMT10B, RP11-229P13.2, TIAM2,
ALG10B, AL596220.1, AS3MT, CCDC40, SKIC3, RP11-492D6.3, GGT6, GYG2P1, TRIM61, CX3CL1, CYP2B7P, LRRC36, LASP1NB, ADAMTS4, ANGPT4, NPAP1, CA5A, SLC6A4, MRS2, SLC39A9, LCTL, RP11-15G8.1, SNTG1, PXT1, ANKRD29,
CHAC2, RP11-365F18.3, CFAP300, SLC5A12, TFAP4, C4BPA, TMEM116, TTLL7, EFCAB5, PROSER3, MATN2, VSTM4, KCTD19, SCN3B, MYT1L, SAMD5, NECTIN4, CREG2, UGT2B15, HOGA1, LRRC56, PCDHGB8P, DBT, NECAP1P1, APPBP2,
TERF2, PLA2R1, PDLIM3, RGPD5, RASGRP1, IPO5P1, AGBL1, CEP76, PIGW, NIPAL1, DENND5A, MOBP, ADGRG2, DCP1B, TNNT2, CRB1, C10orf143, RP11-331F4.4, ONECUT3, KCTD1, RP11-646I6.3, PCBD2, MOCS3, MIR1915HG, CTC-543D15.1
